# Anodontia of Permanent Dentition

Organism: Homo sapiens
Source: Rat Genome Database disease ontology annotations
Evidence codes: IAGP association of genotype and phenotype

Genes annotated directly (1):
- SBDS (SBDS ribosome maturation factor): IAGP from ClinVar PMID:12496757

Identifier: DOID:9007212
Synonyms: Absence of Permanent Teeth
Parent terms: is a anodontia
